Organism: Homo sapiens
Source: ChEA3 tissue library, adipose
Content: genes co-expressed with the factor in samples of this tissue

Co-expressed genes (300):
PLPP7, HOXC6, TMEM250, MXRA8, LRFN4, MPG, RNH1, TRMT61A, SIRT6, MYPOP, HOMER3, RPUSD1, BTBD2, MAP2K2, ENTR1, TMEM115, CENPB, HOXC4, MBD3, SAMD1, YIF1B, CBX8, ESPNL, SELENOM, MRM1,
CPTP, YIPF2, GNA11, ZNF768, FAAP100, EN1, ZNF787, MRPL4, IRF2BP1, ZMYND19, GJD3, MACROD1, DOHH, FAM50B, COPE, CACTIN, MMP17, TBL3, CLMB, B4GALT2, CCR10, VAX2, POP7, ZNF408, DRAP1,
AP2S1, ZNF668, MRPL28, KIAA2013, FAM53A, NT5C, RFNG, ARHGDIA, CTU1, SYDE1, HOXB5, WDR5, RPL36, JOSD2, TSSC4, PLCB3, NACC1, DVL1, LMAN2, MIF, ADCK5, RPS6KA4, SCAND1, EIF5A, BOP1,
ABHD16B, CCDC85B, DNAAF5, CSNK1G2, CHLSN, CHMP1A, NCLN, PIERCE1, FDX2, CORO1B, RBM42, MAP3K10, TMUB1, ATAD3A, ZNF579, NDUFA11, DDA1, SELENOO, PSMG3, SH3GL1, CEP170B, OGFR, TEKTIP1, GALK1, UBL7,
CCDC137, TWF2, ZNF771, PPP1R14B, STRN4, MON1A, GNB1L, TBCB, CTBP1, AP2A1, PFKL, IRX2-DT, PTDSS2, PPP5C, PUF60, ZFPL1, ADAT3, MCRIP1, SCRIB, MRPS12, SPINDOC, RABEP2, RHOD, LMF1, IKBKG,
C1orf159, SGTA, METRN, ACD, SAC3D1, AXIN1, NHP2, CAVIN3, MESP2, FIBP, AC004967.7, HSPBP1, NFKBIL1, RABL6, FAM174C, CTDP1, U2AF2, SSBP4, ZNF598, NHLRC1, ASPSCR1, MEX3D, FASTK, IRAK1, PPAN,
GMEB2, ARSA, GIPC1, PIAS4, TSR3, EMD, MRPL38, PRKAR1B, YIF1A, MZT2B, DNLZ, VPS37D, KCTD17, PPP1R37, FBXL12, TRAF7, FLYWCH2, FBXW9, ZNF628, CDR2L, NR1H2, UBALD1, MOSPD3, DMAC2, TMEM240,
CLTA, ENTPD6, ZNF837, TIMM13, RCN3, MED26, CAPN1, TADA3, TRAF2, B3GAT3, KLHL17, NOC2L, THOP1, APRT, SCYL1, CDK16, TAX1BP3, OSBPL5, BAD, SSR4, E4F1, WIZ, RPL18A, ADRM1, THAP8,
PCDHGA11, BBC3, SPHK2, PRPH2, NDOR1, THAP4, IRX5, C11orf24, IRX3, SF3A2, LRRC41, RBCK1, RALY, CCDC71, AJM1, EMC6, FBXW5, NTMT1, SLX9, RP4-583P15.15, HMG20B, MRPS34, SLC27A4, SCAMP4, SLC35A2,
FARSA, SLC75A1, SCARF2, LRRC45, RPLP1, NOC4L, UQCC4, CDC34, PGLS, TWIST2, PCBP4, TM9SF1, CNP, SEC13, BCKDK, SARS2, PANK4, ERCC1, ZNF784, DPP7, BLOC1S4, ERI3, ABCD1, RPS19, OAZ1,
MRGBP, UBE2J2, GEMIN7, SMARCD3, C11orf68, SNRPB, PYCR3, CAPN15, ERCC2, LRRC43, FAAP20, VPS18, MTG2, C8orf82, HSD11B1L, SURF2, HPS6, AKT1S1, LONP1, CARM1, TTLL12, DVL2, MCTS2, BOLA2B, ZNF581,
ESS2, UQCC2, RPL18, KLC2, CBX4, CCDC106, PRR22, DUSP14, PEX10, NHLRC4, MLST8, ANTKMT, MIIP, ELK1, IDUA, S100A16, PRXL2B, HOXC8, PFN1, RHBDD3, TIGD5, PUSL1, PRELID1, TCF3, METTL26

Transcription factor: HOXC5 (homeobox C5)
